NAT2 (Saccharomyces cerevisiae): relations recorded in curated interaction databases

NAT2 interacts with CCR4 (BioGRID) [PMID 29158339]; COX20 (BioGRID) [PMID 27550809]; NAB2 (BioGRID) [PMID 19840948]; SLF1 (BioGRID) [PMID 22271760]; SSA1 (BioGRID) [PMID 22940862]; SSA2 (BioGRID) [PMID 22940862].